MAGMA Drugs and Diseases
Organism: Homo sapiens
Source: Enrichr
Each entry lists genes mapped to variants associated with a trait.

## Antibacterial Agent
Genes: SMAD3, AR, RXRA, HSP90AA1, HPGD, DNMT1, NFE2L2

## Antimalarial Agent
Genes: CYP2A6, CYP2B6, CYP3A4, ATP1A1, CYP3A5

## Antineoplastic Agent
Genes: CYP2B6, CYP11A1, CYP11B1, ATM, RORC, ESR1, NFE2L2, KCNH2

## Antithyroid Agent
Genes: CYP2C9, TPO, CYP1A2, HLA-B, CYP2C19, HLA-DRB1

## Apoptosis Stimulant
Genes: IKBKB, JUN, CCND1, TXNRD1, AKT1, MAPK3, MAPK1

## Bacterial 30S Ribosomal Subunit Inhibitor
Genes: KCNMA1, CYP3A43, CYP1A2, KCNN4, CYP3A4

## Benzodiazepine Receptor Agonist
Genes: AR, RXRA, GABBR2, GABBR1, PPARD

## Bradykinin Receptor Antagonist
Genes: SIGMAR1, CYP2C9, CYP3A4, HIF1A, CYP2C19

## Breast Cancer Resistance Protein Inhibitor
Genes: KDM4A, IDH1, VDR, ATXN2, GMNN, EHMT2, NOD2, ABCG2

## Capillary Stabilizing Agent
Genes: KDM4A, POLB, POLK, AHR, POLH

## Carnitine Palmitoyltransferase Inhibitor
Genes: CPT1B, CPT1A, CPT2, CYP2D6, CYP1A2, CYP3A4, CYP2C19

## Cholinergic Receptor Agonist
Genes: CHRM3, CHRNA2, CHRM4, CHRM1, CHRM2, CHRM5, P2RY2

## Collagenase Inhibitor
Genes: SMAD3, COL1A1, WT1, MMP2, EPRS1, TNF, PTP4A1, IL2

## Constitutive Androstane Receptor CAR Agonist
Genes: CYP2C9, HRH1, HPN, CYP2D6, NR1I3, CYP1A2

## Dihydropteroate Synthetase Inhibitor
Genes: CYP2C9, DHPS, CYP2D6, CYP1A2, CYP3A4, NFKB1, CYP2C19, HSD17B10

## Diuretic
Genes: SLC12A3, CA2, CA1, HMGCS2, CA4, KCNMA1

## Dopamine Receptor Antagonist
Genes: CYP2D6, CYP1A2, HTR2A, DRD1, DRD2, HTR1A, ADRA1B, ADRA1A

## Dopamine Receptor Partial Agonist
Genes: HTR7, CYP2D6, HTR2A, DRD2, HTR1A

## Estrogenic Hormone
Genes: AR, RORC, ESR1, ESR2, NPSR1

## Fungal Lanosterol Demethylase Inhibitor
Genes: CYP17A1, IDH1, GMNN, EHMT2, BAZ2B, PPARD

## Glucocorticoid Receptor Antagonist
Genes: TG, CYP11A1, TFF3, CYP1B1, GGT1, CYP19A1, GNRH1

## Glucosidase Inhibitor
Genes: MGAM, AMY2A, SI, LPL, MGA, GAA, SLC2A4

## Glutamate Receptor Modulator
Genes: SLC12A3, GRIA2, GRIA3, CA2, GRIA1, FXYD2, RECQL, GRIA4

## Histamine Receptor Agonist
Genes: G6PD, CYP2C8, CYP1A1, CYP1B1, HNMT

## Immunostimulant
Genes: FABP4, FFAR1, F12, FFAR4, PLD2

## Insulin Secretagogue
Genes: CYP2C9, KCNJ11, G6PD, IRS1, ABCC8, ABCC9, TNF, KCNJ1

## Lanosterol Demethylase Inhibitor
Genes: TRPM2, NR1I2, NPY2R, TRPV5, NPY1R

## Melanocortin Receptor Agonist
Genes: MC3R, MC2R, MC1R, MC5R, MC4R, NR3C2

## Melatonin Receptor Agonist
Genes: MTNR1B, ABCB1, MTNR1A, HTR2C, HTR2A, HTR2B

## Membrane Integrity Inhibitor
Genes: ABCB1, PLA2G1B, CSF2, PIK3CA, TNF

## Mucus Protecting Agent
Genes: VDR, CBR1, BLM, KAT2A, GMNN, HPGD, USP1, NFE2L2

## Neurotransmitter
Genes: SLC36A2, SLC36A1, RGS4, MAPT, ALDH1A1, EHMT2

## Nitric Oxide Donor
Genes: CYP2C9, KCNJ11, G6PD, ABCC9, CYP2C19

## Non Nucleoside Reverse Transcriptase Inhibitor
Genes: ABCC2, ABCB1, ABCC3, CYP3A4, ABCC1, ABCG2

## Nootropic Agent
Genes: VDR, ALDH1A1, CYP1A2, BCL2, CYP3A4

## Phospholipase Activator
Genes: AR, ANXA1, PLA2G1B, NR3C1, NFE2L2

## Platelet Aggregation Inhibitor
Genes: FGB, FGG, ITGA2B, ITGB3, FGA

## Progesterone Receptor Agonist
Genes: AR, NR1I2, NR1H4, PGR, ESR1, NR3C1, ESR2

## Prostacyclin Analog
Genes: PTGFR, PTGER1, TBXA2R, PTGDR2, PTGER2, PTGER3, PTGER4, PTGDR

## Prostaglandin Receptor Agonist
Genes: PTGFR, PTGER1, TBXA2R, PTGER3, PTGDR

